Emery-Dreifuss muscular dystrophy
Saccharomyces cerevisiae S288C, Alliance of Genome Resources disease annotations

A muscular dystrophy that chiefly affects muscles used for movement (skeletal) and heart (cardiac) muscle.

Identifier: DOID:11726
Synonyms: benign scapuloperoneal muscular dystrophy with cardiomyopathy; benign scapuloperoneal muscular dystrophy with early contractures; EDMD; Emery Dreifuss syndrome; Emery-Dreifuss type muscular dystrophy; humeroperoneal neuromuscular disease
Parent terms: is a muscular dystrophy
Child terms with annotated genes: scapuloperoneal myopathy (1)
Evidence codes: IEA electronic annotation

Associated genes (1):
- STE24 (zinc metalloprotease): implicated via orthology, IEA based on Zmpste24 (Mmu)

Further genes annotated to more specific terms (1):
- MYO1 (myosin 1)
